Set: PMC6547541-13059 2019 1713 MOESM2 ESM.xlsx-PageRank DN-Unnamed 67
Species: Homo sapiens
Database: Enrichr library Rummagene signatures
Study: PMC6547541
Set type: gene sets mined from supplementary tables of open-access papers
Resource: https://rummagene.com/

Labelled down (52):
RAF1, PARP10, NKX6-1, IRF5, PAWR, SMO, SIX3, RGS2, BUD23, SPRED2, TFAM, NCOA2, SNRPA, SRPK1, S1PR1, NR5A2, RBPJ, SORBS3, SF3B4, YAP1, WDR5, TP53INP1, USP21, RB1CC1, NSD3,
PATZ1, SCRT2, PDPK1, TCF3, RBX1, PRDM16, UBAP2, SMYD3, RUVBL2, HMGA1, SATB1, PINK1, ZBTB16, LEFTY1, SUB1, PLA2G10, SCRT1, TRIB2, ZNF205, LGR4, ZNF655, IRAK1, PRKD2, PRKDC, PDPK2P,
TARS2, NPAS2
